Gene list: MP_SHORT_PREMAXILLA
Species: Mus musculus
Database: MSigDB 2026.2.Mm, Mammalian Phenotype Ontology
Description: length reduction or truncation of the anterior and interior portion of the maxilla
Exact source: MP:0000091

Members (13):
- Zeb1 (zinc finger E-box binding homeobox 1)
- Arid5b (AT-rich interaction domain 5B)
- Tcof1 (treacle ribosome biogenesis factor 1)
- Prickle1 (prickle planar cell polarity protein 1)
- Hras (Hras proto-oncogene, GTPase)
- Tiparp (TCDD-inducible poly(ADP-ribose) polymerase)
- Crebbp (CREB binding protein)
- Schip1 (schwannomin interacting protein 1)
- Wdr19 (WD repeat domain 19)
- Brd4 (bromodomain containing 4)
- Phex (phosphate regulating endopeptidase homolog, X-linked)
- Fgf9 (fibroblast growth factor 9)
- Dlx5 (distal-less homeobox 5)
